# trigeminal nerve development

Organism: Homo sapiens
Source: Gene Ontology annotations
Aspect: biological process
Evidence codes: IEA electronic annotation; IGI genetic interaction; ISS sequence or structural similarity

The process whose specific outcome is the progression of the trigeminal nerve over time, from its formation to the mature structure. The trigeminal nerve is composed of three large branches. They are the ophthalmic (V1, sensory), maxillary (V2, sensory) and mandibular (V3, motor and sensory) branches. The sensory ophthalmic branch travels through the superior orbital fissure and passes through the orbit to reach the skin of the forehead and top of the head. The maxillary nerve contains sensory branches that reach the pterygopalatine fossa via the inferior orbital fissure (face, cheek and upper teeth) and pterygopalatine canal (soft and hard palate, nasal cavity and pharynx). The motor part of the mandibular branch is distributed to the muscles of mastication, the mylohyoid muscle and the anterior belly of the digastric. The mandibular nerve also innervates the tensor veli palatini and tensor tympani muscles. The sensory part of the mandibular nerve is composed of branches that carry general sensory information from the mucous membranes of the mouth and cheek, anterior two-thirds of the tongue, lower teeth, skin of the lower jaw, side of the head and scalp and meninges of the anterior and middle cranial fossae.

Genes annotated directly (6):
- TFAP2A (transcription factor AP-2 alpha): involved in, ISS
- ISL1 (ISL LIM homeobox 1): involved in, ISS; IEA
- TIFAB (TIFA inhibitor): involved in, IGI with DCANP1, NEUROG1 PMID:23419067
- DCANP1 (dendritic cell associated nuclear protein 1): involved in, IGI with TIFAB, NEUROG1 PMID:23419067
- POU4F1 (POU class 4 homeobox 1): involved in, ISS; IEA
- NEUROG1 (neurogenin 1): involved in, IGI with TIFAB, DCANP1 PMID:23419067

Further genes annotated to more specific terms (6):
SEMA3A, NRP1, PLXNA3, NRP2, SEMA3F, PLXNA4

Identifier: GO:0021559
Synonyms: cranial nerve 5 development; cranial nerve V development
Parent terms: is a cranial nerve development
Child terms with annotated genes: trigeminal nerve morphogenesis (6)
